# strychnine

Organism: Homo sapiens
Source: DSigDB
Evidence: text mining of abstracts

Genes named with it (7):
- CYP2C8 (cytochrome P450 family 2 subfamily C member 8): PMID 21800547, 21800547, 24446304, 24446304, 24446304, 24446304
- RHO (rhodopsin): PMID 22338022, 23650740, 23636722, 23045337, 23392926, 23343894
- SLC25A20 (solute carrier family 25 member 20): PMID 23711138, 20668364, 21593734, 21050846, 21294907
- SLC6A3 (solute carrier family 6 member 3): PMID 22772363, 24379976, 23392926, 22975146, 22022192, 22022192
- TNF (tumor necrosis factor): PMID 23395890, 22860457, 22860457, 20623529, 20623529
- TSPAN1 (tetraspanin 1): PMID 24273061, 20081141, 23994185, 20173309, 22341128
- UGCG (UDP-glucose ceramide glucosyltransferase): PMID 20668364, 20173309, 20623529, 20637735, 20637735, 23803324
